# Neuroendocrine cell, Epithelium, Early-onset colorectal cancer

Organism: Homo sapiens
Source: CellMarker 2.0
Tissue: Epithelium
Condition: Early-onset colorectal cancer

Marker genes (1):
- CHGA (chromogranin A): experiment (PMID 32217638)

Cell Ontology: CL:0000165
Papers: Organoid cultures of early-onset colorectal cancers reveal distinct and rare genetic profiles. Gut 2020 (PMID 32217638)
